Organism: Drosophila melanogaster
Source: FlyBase gene groups

Members (5):
- CG10588 (uncharacterized protein)
- Ide (Insulin degrading metalloproteinase)
- Nrd1 (Nardilysin)
- UQCR-C1 (Ubiquinol-cytochrome c reductase core protein 1)
- CG3107 (uncharacterized protein)

Gene group: M16 metalloendopeptidases (M16P)
Identifier: FBgg0001414
Parent terms: subgroup of Metallopeptidases (MPEPT); subgroup of Peptidase family m16 (M16)
